Gene set: Vitamin C
Species: Homo sapiens
Database: Harmonizome dataset DrugBank Drug Targets
Link: http://www.drugbank.ca/drugs/DB00126
Set type: drug
Association: protein-drug associations by manual literature curation
Measurement: association by literature curation

Genes (23):
ALKBH2, ALKBH3, BBOX1, DBH, EGLN1, EGLN2, EGLN3, KDM5D, LCT, OGFOD1, OGFOD2, P3H1, P3H2, P3H3, P4HA1, P4HTM, PAM, PHYH, PLOD1, PLOD2, PLOD3, SLC23A1, TMLHE
